Organism: Homo sapiens
Source: MSigDB 2026.2.Hs, GO biological process

Members (5):
- GLA (galactosidase alpha)
- MT3 (metallothionein 3)
- NOSIP (nitric oxide synthase interacting protein)
- OXA1L (OXA1L mitochondrial inner membrane insertase)
- PRDX5 (peroxiredoxin 5)

Set: GOBP_NEGATIVE_REGULATION_OF_OXIDOREDUCTASE_ACTIVITY
negative regulation of oxidoreductase activity
Exact source: GO:0051354
